Gene set: Niflumic Acid
Species: Homo sapiens
Database: Harmonizome dataset CTD Gene-Chemical Interactions
Link: http://ctdbase.org/detail.go?type=chem&acc=D009544
Set type: chemical
Association: gene-chemical associations by manual literature curation
Measurement: association by literature curation

Genes (30):
BID, KCNH2, FAAH, CYP19A1, BAX, SLC2A4, HPGD, EIF2A, SLC6A1, KCNK2, CASP8, CASP9, KCNK4, HSPA1B, ANO6, PTGS2, KCNK10, BEST1, MUC5AC, CASP3, PPARG, DDIT3, CFTR, PANX1, SLC4A1,
SLC6A11, EIF2AK3, NMRAL1, UGT1A1, PARP1
